amino sugar biosynthetic process
Pseudomonas aeruginosa PAO1, Gene Ontology annotations

The chemical reactions and pathways resulting in the formation of any amino sugar, sugars containing an amino group in place of a hydroxyl group.

Identifier: GO:0046349
Synonyms: amino sugar anabolism; amino sugar biosynthesis; amino sugar formation; amino sugar synthesis; aminosaccharide biosynthesis; aminosaccharide biosynthetic process
Parent terms: is a amino sugar metabolic process; is a carbohydrate derivative biosynthetic process
Child terms with annotated genes: UDP-N-acetylglucosamine biosynthetic process (3); UDP-N-acetylgalactosamine biosynthetic process (1); glucosamine-containing compound biosynthetic process (1)
Aspect: biological process
Evidence codes: IEA electronic annotation

Genes annotated directly (1):
- glmS (glucosamine--fructose-6-phosphate aminotransferase): involved in, IEA

Further genes annotated to more specific terms (4):
- glmM (phosphoglucosamine mutase)
- glmU (bifunctional glucosamine-1-phosphate acetyltransferase/N-acetylglucosamine-1-phosphate uridyltransferase)
- murA (UDP-N-acetylglucosamine 1-carboxyvinyltransferase)
- wbpM (nucleotide sugar epimerase/dehydratase WbpM)
